Organism: Drosophila melanogaster
Source: Alliance of Genome Resources curated wild-type expression

Genes expressed here (11):
- Gr22e (Gustatory receptor 22e): (adult stage, in situ reporter) PMID:12362054
- Ir76b (Ionotropic receptor 76b): (adult stage, in situ reporter) PMID:39015148
- Gr32a (Gustatory receptor 32a): (adult stage, in situ reporter) PMID:12362054
- Gr66a (Gustatory receptor 66a): (adult stage, in situ reporter) PMID:12362054
- Gr22f (Gustatory receptor 22f): (adult stage, in situ reporter) PMID:12362054
- Ir56b (Ionotropic receptor 56b): (adult stage, in situ reporter) PMID:25123314
- Ir56a (Ionotropic receptor 56a): (adult stage, in situ reporter) PMID:25123314
- Gr59b (Gustatory receptor 59b): (adult stage, in situ reporter) PMID:12362054
- Gr5a (Gustatory receptor 5a): (adult stage, in situ reporter)
- Gr64f (Gustatory receptor 64f): (adult stage, in situ reporter)
- Gr28b (Gustatory receptor 28b): (adult stage, in situ reporter) PMID:12362054; (adult stage, in situ reporter) PMID:30622216

Structure: short labellar taste bristle S-c
Short labellar taste bristle that does not respond to bitter stimuli (Weiss et al., 2011) and does not contain a Gr66a-expressing bitter-sensitive neuron (Weiss et al., 2011; Jaeger et al., 2018).
Identifier: FBbt:00051969
Synonyms: S-c sensillum
Parent terms: is a short labellar taste bristle
